ACG codon-amino acid adaptor activity
Drosophila melanogaster, Gene Ontology annotations

A triplet codon-amino acid adaptor activity that recognizes an ACG codon.

Identifier: GO:0033440
Parent terms: is a triplet codon-amino acid adaptor activity
Aspect: molecular function
Evidence codes: ISM sequence model

Genes annotated directly (3):
- tRNA:Thr-CGT-1-1 (transfer RNA:Threonine-CGT 1-1): enables, ISM PMID:26673694
- tRNA:Thr-CGT-1-2 (transfer RNA:Threonine-CGT 1-2): enables, ISM PMID:26673694
- tRNA:Thr-CGT-1-3 (transfer RNA:Threonine-CGT 1-3): enables, ISM PMID:26673694
